# intracellular part (part 4 of 4)

Organism: Homo sapiens
Source: Harmonizome dataset LOCATE Predicted Protein Localization Annotations
Set type: cellular component
Association: protein-cellular component associations by sequence similarity to localization sequences
Measurement: association by computational motif search

Any constituent part of the living contents of a cell; the matter contained within (but not including) the plasma membrane, usually taken to exclude large vacuoles and masses of secretory or ingested material. In eukaryotes it includes the nucleus and cytoplasm. (Gene Ontology, GO_0044424)

Genes, continued:
HSP90AB6P, POLR3A, ATOX1, POGLUT3, PDXDC1, LOC126860, MAST1, GRID2, AGA, TENT5D, KANK1, LOC51145, BAD, CARD9, DHX37, MILR1, LRRIQ3, PABPC1L2A, MRPL42, MCFD2, KRT6A, GNAT3, PLD5, NDUFAF6, DCANP1,
CACNB3, LINC02907, CMSS1, NONO, ACSM1, KBTBD2, IL18BP, PIK3C2G, DMAP1, COPRS, NLN, PLN, MAGEB6B, ATR, MTUS2, PPIAP8, LMBRD2, ATP6AP2, DLX2, H2AZ2, LMO1, MGAM, CEBPG, CWH43, PIK3CB,
LOC285500, MRPS7, PRDM9, FLCN, LORICRIN, CRELD2, CBFB, ENY2, AKTIP, ACSM6, FSD1L, HS3ST5, NAGLU, CIMIP2C, DDX19B, MMRN2, C6orf118, LOC541473, AK3, GUCY1A1, FANCF, CLP1, NUDT16L1, ARHGEF2, LOC441511,
LOC402634, IRX4, ATP5MF, POLR1A, IRGC, CPD, ABHD16B, ENDOG, ANAPC13, MPP7, DCAF6, HSD17B8, HAND2, EIF1AY, PCIF1, FAM222A, CTSS, LOC644794, METTL21C, ATP2C1, ATP10D, ELL3, PRKCD, PMCHL2, AKT1,
ABCC2, FER1L6-AS2, OVOS2P, CRYBG2, BEND5, FMN1, ARL5A, PHF7, DPYSL5, AK1, MTURN, MCTP1, BEST3, CLPB, IARS2, CT62, IER3, MYO5C, FN3K, CCDC57, MRPS15, DNAJC5, PLXNB1, FBXO41, GOLPH3,
NEFH, CD207, OTUD4, DNAJC1, NRBP2, CBFA2T3, LRRC37A3, NPAS3, GAL3ST2, ACTC1, NISCH, ACAA1, MLLT11, PEX3, ABCB9, HTATIP2, NDUFB8, BCL10, BAIAP3, ADAR, PISD, DSP, KRTCAP3, KCTD15, NID2,
OPHN1, COX11, COL5A1-AS1, CDRT4, CNTNAP3B, PEX1, MFSD2A, GPR157, NUDT3, HSDL1, CMYA5, PLEKHA7, NKX2-5, CDCA7L, EEF2, ARAP2, ANKRD31, FRMD8, EVX2, PAK6, ANO3, CBLC, JOSD1, LLGL2, PCARE,
FBXL22, ADIRF, FAM174B, CLPP, KCNK17, MAP1S, TOP6BL, CFAP206, ANKRD34C, MAPT, CASTOR1, PNMA5, CHRNA2, PDIA2, LUC7L, COX7A2, ATP4B, ENAM, H3-3A, LINC01588, CAPNS1, LMNTD2, LINC00922, LACTB, HSP90AA5P,
MECOM, LOC102725016, ATP6V1H, LILRB4, ANK1, DPY30, C8orf76, LINC00954, CLTCL1, CCNT2, OCSTAMP, ASB9, PREP, DHRS7, NCOA2, LMAN2, MYOC, DYRK1B, LGALS4, MAPDA, KBTBD3, CHMP5, NRAP, METRNL, FAM209A,
CHI3L2, DMRTA2, NT5C3B, GCSH, ACADL, MARF1, G6PC2, NUDT9P1, KLHDC1, FYB2, FLII, HLA-G, LPP, POTEI, PHF14, NUP54, FAM219B, DNAAF6, ARSG, FAM120C, KAT14, FGFR4, LINC01599, C11orf21, FILIP1L,
CACTIN-AS1, AMZ2, LOC643201, NPAP1, ENPP4, POFUT3, AKAP3, HEATR9, CHD2, FURIN, PAX6, GLMN, CYP4V2, ARMC1, PIK3AP1, MND1, EFCAB3, FCSK, BMX, GDI2, C2orf81, GLUD2, HUWE1, PLEKHG2, FAAP20,
LHFPL6, AKAP5, DNAJC4, AFAP1L2, LOC644090, NUGGC, MGME1, LRRC25, GRHL2, PPIL2, FBLL1, DCST1, DNAJC25-GNG10, DPYS, LSM12, POLA2, ADSL, FUZ, MYT1, IRGQ, MYO1A, RIGI, PAOX, MAGEB17, LOC646227,
ESPN, CACUL1, LOC646976, H1-4, FAM99A, EOGT, PPM1H, ARL10, PRDM10, CSNK1A1, LOC643542, MRGPRG, KDM1B, ERH, PI4KAP2, LOC646071, FAM32A, MRPL37, GRIPAP1, CMTM2, GLCCI1, IER5, HJV, GRAMD1B, NLRP1,
ACD, LOC644277, FLG2, ANKRD13B, ARHGEF37, MST1R, NCBP3, KNL1, ODC1, DUSP26, AGAP3, ATP2A3, BTAF1, IGSF22, EPHA6, LOC402175, COX17, CDAN1, C2orf78, ETFDH, NOTCH2, NUTM2G, ITPKB, C18ORF21, CCDC74A,
PABPN1, ATAD5, PPIE, DUX1, MAGEA6, C3orf52, EXOC7, LRRC28, OVCH1, PDIA5, PDE12, ARFRP1, LRRC15, PIGP, PABPC4, EPHA10, DHX57, PRDM5, GUCA1A, GRIA4, CYP3A7, MMP1, JAM2, CCT5, CCDC146,
PIWIL4, DBX1, LOC642502, C15orf40, MIF4GD, CD160, EID1, ADPGK, GBP5, BET1, AGPAT2, PABPC1P13, CAP2, B3GNT3, MAPK6, ISG20, CREBZF, KIF13B, OR2M1P, NLRC3, LOC647275, C12orf43, DCAF4, MAPK7, FEN1P1,
PKD2L1, MBD3L4, MAT2B, HUNK, WHRN, DNAH6, MLIP, F11R, PALD1, NBPF20, CYLC2, CAPG, ARSB, MIB1, CORO1B, C1RL-AS1, FAM25EP, NCDN, KCNH2, NKAIN1, CKAP4, MAP6D1, ARHGAP42, CFAP299, DCC,
COPA, PARD6A, DES, FDPS, ABHD12, CFAP298, PMS2P1, PPT1, FAM209B, APBB1IP, CORO1A, ERCC6L2, XTBD1P1, BTNL9, MUSK, GGCX, LEPROT, C11orf68, LSM14B, PIN1P1, MZT2A, CD300E, DRC3, CSPG5, FKBP10,
LGALSL, PODNL1, NOM1, ATP13A3, PEX6, FUNDC1, NMU, DCAF5, BBS12, PIN4, LOC402644, FCRL4, E2F1, GTPBP1, MYOZ3, PRKAR2B, PEX13, MROH5, BCAN, AGGF1, KLHL25, PPIL4, KRTCAP2, NLRC4, CDC14C,
DIO3OS, MYO1C, CEL, C8orf34, AKR1C6P, LRSAM1, IZUMO4, ARHGEF15, ATP5F1E, PGAM5, FOSB, CDC25A, NAALADL2, COL4A1, OVOL2, PPIAP19, LRRC8E, AKAP13, MXRA7, ASH1L, PANX3, LMO2, CCNDBP1, MRPS17, PPP3CA,
FDCSP, JMJD4, NUB1, POLDIP2, HSPA2, CKAP2L, PIP5K1C, NXF3, KLHL7, CHD8, ALDH1L2, INTS10, APOL2, HNRNPA2B1, CSRP3, PIAS3, CYP21A2, ARHGAP21, ABCB1, MBNL2, ODAD3, COASY, C1QTNF1, DNAJC9, CBX4,
PNCK, LUC7L3, LOC643630, FAM174C, MYCT1, NQO1, MAP3K12, CCT7, CDYL2, P4HA2, ARHGEF16, DMRT1, PPARG, DRAXIN, LOC440910, PRKX, ACOT11, MAPK15, LOC642204, C16orf96, MIPEPP3, DUS3L, BEX1, PHF21A, COX8C,
DHRS11, ANXA2R, GTF2H5, CCND3, BFSP2, ERCC8, PPP4R2, KRIT1, LOC440084, GRAMD4, NOTCH4, B3GALT2, FAM13A, REDIC1, EIF4E1B, HOXD3, CACNB2, LINC01002, CADM3, C1orf53, PACSIN3, IRAG2, GLIS3-AS1, MARK4, FEZF1,
PAX8, KMT2E, CYP19A1, GFI1B, DACT3, ORM2, CEP20, C17orf75, ATG4A, DNAI1, MCM3AP, ACP2, OXLD1, NDUFA9, FANCM, LOC644357, LOC728877, EEFSEC, DSTYK, NLRP12, C3orf80, GNAT1, IMMP2L, SAXO6, IPPK,
CYSTM1, DEF6, MITF, NDUFC2, FAM187B, PARL, LOC642423, LONP1, FBXL18, NT5C1B, C16orf90, GADD45B, DOT1L, ASB1, KAT2A, PDE9A, PLEKHF1, PCCB, AHSA1, PLK3, CAMK2N2, MTCH1, IRAG1, DSCR4, AVEN,
IL18, ABCB11, DGAT2L7P, NDUFA12, CDC42SE2, ANAPC5, HSDL2, FMR1, CHKA, PITRM1, ARF1, NCF4, YWHAH-AS1, LILRA3, GPX3, ASPRV1, PER2, LYST, IZUMO2, LAPTM5, NLRP3, PDE1A, ATN1, DCPH1, POLN,
GMPR2, BTF3L4P2, MROH6, KPNA1, IL2RG, PHF11, IVNS1ABP, GOLGA8A, LRR1, FABP5, BEX3, IL32, PNPLA3, AQP10, NLGN4X, PPP1R3A, FSD2, FAM170B, C8orf48, LOC142937, COQ9, GNPDA1, ETS2, GTF2H4, AIF1L,
INTU, PMVK, H1-9P, ASCC1, NOLC1, DDX17, H2BC5, AP5M1, MAGEB1, GPR155, AGBL4, FOXM1, GABARAPL2, POLR2H, IL24, GAPT, HMGB3P24, ILDR1, MSRA, AIFM3, ARHGEF18, HLTF, PRDM13, FAM47C, PPP2R1B,
PRDM10-DT, TEX44, MPDZ, CA12, CKMT2, GRTP1, HRAS, FMNL3, LINC00575, KIAA1143, LINC01019, PPP3CC, MTRES1, LMBRD1, ITSN1, BPY2B, NOMO1, BCRP2, LDHAP3, LYSMD4, CENPM, CCDC124, GAREM1, LRRTM4, PRKDC,
ACADS, ATP5MGL, ALG13, NMT1, HSD17B12, GAB4, ATP6V1G3, DRC10, LINC01548, DNAH11, FKBPL, PDZD9, PRKCZ, CAMK1G, IQCK, ANO5, CCDC12, KHDRBS3, G6PD, IL36B, PMEL, LRRC58, CWF19L1, ATG16L1, PDZD7,
PPP1R8, NEDD1, CYB5A, PIGS, KLK10, LOC283804, GSN, LOC644006, NOC2L, DLK1, LCN15, NSL1, KLHL20, PCSK2, CLEC12B, COL2A1, E2F5, PHAF1, AP5Z1, MXI1, COL11A1, FBXO16, KCNE5, C2CD4C, BHLHE22,
ING4, DZIP3, EEF1B2, PPM1A, EEF1E1, DPP7, CANT1, HNRNPA1P7, PICALM, CDK12, GNAT2, CD2BP2, GABPB2, HHATL, MR1, EYA1, CERS3, GTF3C2, H4C7, DCXR, ABCB4, PCDH15, CRACR2B, E2F6, PHOSPHO2-KLHL23,
FNBP1L, BLVRA, CEP15, KATNA1, MRPL9, EPB41, MYO9A, NEK7, C19orf81, JUND, FCAR, MCC, CHCHD10, DGKZ, DERL3, CD177P1, ZNG1B, GLYATL2, CLIP3, HBP1, PARVA, KRT27, NOL6, EYA2, COPG1,
CARD6, GNAI1, FBXL2, OPRL1, CIMAP1A, METTL21EP, LOC344382, FERMT2, CETN3, ANO10, MAPK9, CAPN7, CLTA, LOC442382, PGAP3, DNAJC10, MATCAP2, DYNLRB1, NADK2, DOK1, FAM177B, LMCD1, CEP97, LRRC8A, LOC649238,
LIN28A, C9ORF118, MRPL24, AGO4, OLIG1, H1-1, ELOF1, MYL7, RIMOC1, CCNK, FDX1, LOC649294, MOCS2, GNAZ, ADRM1, ACTR5, NUDT11, ANTXR2, FBXW2, GRK5, CCDC83, ACSM2A, GABARAPL1, NAT16, DNAJC14,
EFS, SRARP, LOC441155, PDPR, FAM13B, EBNA1BP2, NAT8, HIF1A, CEP78, PPIG, PIK3CG, ADD3, ALKBH5, LOC102724488, C1GALT1, PIK3R1, DMKN, ARAF, CD180, FBXL12, DOK5, LINC00924, MCF2, CUL5, ABCC1,
PPP1R16A, BCKDHB, DKFZP434E1119, H3-5, MSGN1, ABRA, LMBR1, SACK1B, GTF2H2, POLR1B, CD1D, NELFCD, FAM3A, ACAD11, BECN2, DDI1, KAT2B, LOC131055, MED19, LINC00330, H2AC20, POLR3H, AP3M2, MED12L, COA3,
GIMAP8, LILRB5, GRSF1, HMGCR, LOC646241, C16orf54, PHAX, BDH1, SPACDR, CWC15, ZNG1E, MLXIP, CARD11, CPO, AMOTL2, MSS51, DHDDS, EVA1B, PCGF1, IRF2BP2, EPN2, HS3ST3A1, OSBPL2, CMC1, AGTRAP,
FCN1, FOXJ2, PPP1CC, PAGE2B, CFAP410, MYCBP, PLPPR3, CCDC141, GGCT, FLJ45721, AKR1E2, HYCC1, ARL4A, ATL1, HNRNPM, PAQR6, ERGIC3, ERVMER61-1, KDM4C, PLD6, AKAP9, CLVS1, PNPLA7, ALOX12P2, MAGEB5,
PEX11G, ECSIT, CARD16, NBPF22P, DNAAF11, DUSP15, LRRC75A, PLAAT5, MUC4, LIPE, BIN2, PFN1P3, MIDEAS, KIAA2013, NKRF, MTHFD1, PBX4, PDS5A, PDE11A, GAGE6, MYO3B, FABP5P9, DCST2, CRYAA, HSP90B1,
ECEL1, CIAO3, DNAJC16, MLEC, CTDSP1, LOC399815, EFHD2, KLF12, IRX2-DT, EXOSC5, H3C13, CBL, PADI6, DPP8, NAGS, HLX, GGN, HSPA8, TEDC2, FIG4, ACTL6A, H1-2, ACAD10, KRT73, ETNK1,
DZANK1, PLPP1, PDZRN3, CSPP1, COX19, NDUFV1, CLCN3, LINC00315, FLJ31945, CNIH1, CCDC88B, NME7, MED31, GOLGA1, HAO1, MTBP, C2orf42, EPHX4, SLF2, POTED, PIAS1, CAMK2B, LKAAEAR1, ANKRD12, NCK1,
DHFR2, METTL25, OSTN, DIXDC1, AK7, NPM3, DENND2D, PEX16, HIBCH, PNMA6B, ATP2B1, CENPVL3, PHETA1, ALG14, CYP1A2, EXOSC9, FLJ22184, MTOR, CRABP2, BMERB1, ACIN1, CTBS, KCNG1, FAM90A7, RUMY2,
CACNB1, S1PR3, MRPS22, DEPDC4, ACSL5, LIN9, GFOD1, PIK3CD-AS1, EFR3B, HBM, NEXMIF, PABPC1, LOC649305, NFIC, ABCB7, AAR2, CCDC150, CAPN3, ENTPD2, LOC340089, CDC42, MYH3, EPHB2, IFIT1, PCSK5,
FBXO9, GRIN2B, DAPP1, H2AJ, CPSF4, POU5F1, COG1, HSPB9, KGD4, C1orf122, EDF1, DNAAF19, LPA, KRT76, EMB, PDC, LOC648044, PLTP, GCK, LOC643496, IRAK2, BHMT2, CYC1, MED4, PECR,
P2RX2, NUS1, PFKFB4, ESCO2, HMGN2P16, EPS8L3, DACT1, ARHGEF11, ABTB2, PPP1R21, GLB1L3, MOV10, PIGZ, NSMCE1, CEP41, CERS6, ERMARD, MYF6, LILRA1, MINDY2, LMO4, EBF1, AGBL3, CNTNAP1, GATB,
LOC441996, HOXB8, HSPB1, LRRC23, PEX5, LOC403323, CNTN3, DRAP1, MED20, PPRC1, DUSP11, PLS3, PKLR, GMPPB, CHPT1, PPCS, ZSWIM9, HOXD13, ITPRIPL2, LOC646050, FOXI3, DLAT, KLF5, CPAMD8, AGAP11,
MPIG6B, FAM27D1, CLPTM1L, GALNT11, MAGOHB, DPCD, GPC2, CYP4A11, CEP70, MAGEB4, BICD1, FAM223A, CETN1, HNRNPA3, LINC00308, CACNA1E, LOC400682, OSBPL6, MCHR1, OAZ3, PHGDH, CCDC77, ARFIP1, KRTAP5-1, ECE1,
PATJ, AGER, MROH2B, CDH22, VMA22, CIAO2A, MRPS25, AGXT, FAU, GBA3, E2F2, NBPF1, NUDT17, HTN1, KRT6C, FAM86C1P, INTS13, LSM8, PRDM11, PLIN5, MYH9, FUT2, PIK3C3, CZIB, DMRTA1,
NSF, ASB4, CPT2, NSA2, DPF2, IK, LINC00879, CLIP2, HECA, RTL8B, FAHD2A, SLC71A1, ACACA, DNM1L, KCNQ4, PHF20L1, BDH2, MED21, NRBP1, MPHOSPH9, HOXC10, MTARC1, PLK5, ARIH1, ANXA1,
MYH14, MCCD1, PDCD6IP, KIF21B, MXRA8, LOC253573, CAMSAP2, FAM43A, PGLS, MKX, ADCY5, FAH, KPNA3, CTBP2, CCNP, PDIA6, OLFML2A, BRIP1, HJURP, E4F1, CBR4, HYPK, LOC642943, CHUK, ATOSA,
ACSM5, MRPS21, GPSM1, IL34, CCDC30, KIF4A, ERMN, CICP17, LOC101930072, BLVRB, MS4A13, ANP32E, PPEF1, PPP1R13L, KCNG4, LMF2, DCAF13, NSMAF, PGRMC1, CGN, LOC401703, FAM120A, PBXIP1, KCNMA1, FMO3,
GABRA2, FABP4, LMO3, LOC643855, ALS2, NFIB, ALAD, PLA2G4D, NHLRC3, BATF3, MITD1, IGBP1, PAIP1, PPEF2, TMEM266, DNAJB13, FAM227A, LOC643513, EP400P1, ANAPC2, DCAF17, ACADVL, IWS1, MATN3, DBT,
CC2D2A, GOSR2, LMLN, BTRC, C10orf53, C4orf36, CTSL, CAMSAP1, BAP1, EXOC1, CBX3P2, ARL5B, ATP5F1A, GOLGA8G, EXOSC4, NDC80, PRLH, CDC42EP1, C2orf68, LYRM4, PLAAT3, GIMAP7, LINC01128, NPIPB3, ARSD,
GNAS, BRI3BP, LSM14A, BOK, CRYGD, PLCD1, CLEC4A, ATAD2, CNRIP1, ABCC13, CLNS1A, HIP1, SNU13, DNER, FBXO40, PLCE1, NPVF, ENOX2, CHCHD4, DFFB, CORO2B, LRRC39, CLEC4M, PKN3, PAQR9,
AGBL2, PPM1F, PRKAR1B, FOXQ1, CPNE2, PFDN4, LINC01114, GAS2L1, LYG1, ORAI1, CEP164, NFAT5, NBN, AKT3, IL17RC, ARFGAP3, HMBOX1, MYO15B, ACSBG2, HACL1, CYP2W1, CTTN, NAA25, FAM186A, NFKB1,
PHYHIP, MLYCD, FHL5, MAGEE2, KCNIP4, FAAH, PGK2, FAM110B, CAMSAP3, P2RX4, DNMBP, LOC284912, IFIT3, KIAA1549, CNTN4, ETHE1, CYFIP1, NAF1, EML1, EXOSC7, METTL23, NUDT4, ASIC4, MYBBP1A, SLF1,
PHKG2, PPP1R14D, SACK1A, EEF1A1, HSD17B14, HS6ST2, ASCC3, PMAIP1, CYP2B6, ANO1, CCDC144A, PPM1D, LOC139542, IL31RA, BAG4, MARK1, HEPHL1, MFSD12, KMT2A, PGA4, ELMO1, ATP1A4, C22orf15, MDH2, ARB2BP,
LOC440434, NOXA1, LMNB2, KCNJ4, PRAMEF2, FCRL5, AFDN, LOC644681, NDN, H2BC17, ALDH2, PAN2, NALCN, ARSL, KLF11, DGKH, NAA15, LBX2, BCAT1, FUS, LCN1P2, GBP1, CMPK2, MYOT, ANKRD10,
DSC1, CHSY1, LOC401317, KIAA0825, EHBP1L1, LRRC43, CCNG1, B3GALT4, EEIG2, MBD3L2, PHACTR2, CES5A, APOC4, NDST2, PCGF2, FAM229B, NSD1, LINC03040, KIF20A, KATNIP, MAZ, CWC22, PPP1R27, ITGA7, LOC643554,
EFCAB7, EXOG, APOBEC3H, KHSRP, TEPSIN, JMJD1C, MTTP, MED27, CTHRC1, EVA1A, DTHD1, PDK2, NT5M, PDE4DIP, MTRF1L, ATXN2L, MNS1, ARNT, GDAP1, EPC2, MYBPC2, GAD2, PDHA1, LOC401320, CNTROB,
CPEB2, FOXC2, MAGI2, ERP29, COL9A2, C12orf57, COPS7B, ALPP, PIM3, INSM2, HLF, FAM86C2P, PEF1, NIPAL3, BBS9, BCL11A, DDX43, MRPL19, DNASE1, GADL1, NFS1, BEND2, IPO11, KIAA1217, ABRAXAS2,
MDFI, KLF13, BLTP1, HFM1, MUC6, CARD10, MAGEF1, EEF2K, HSP90AB3P, RIOX2, ABLIM2, CEP19, PIK3R2, LINC00693, ANKRD18B, H2AC11, ACAA2, EGFLAM, MEFV, ANO7, POMGNT2, GLMP, LRMDA, EXOSC8, MEGF11,
CHD7, DCD, PCGF6, SPMIP3, CREB1, ACOT7, NR5A2, FAM27E2, HEYL, CFAP52, CYP2C8, C2orf72, CD47, NEK2, BFAR, MAP1LC3C, LAMTOR4, MTX3, MAN2A2, NT5C, COL6A4P2, NF2, LCN1, HSD17B4, ATP6V1E1,
ALX4, GFRA3, FEZ2, AACS, LOC124685, LRP1B, FSIP2, INTS4, IBTK, DPF3, PRMT5, FRMD7, ESPNL, LMAN2L, PAGE5, NACA2, EIF3LP3, BEST1, NVL, NCOR2, AKNAD1, MYCL, F5, CD81, HMMR,
HDAC1, FLJ36840, AACSP1, CREM, LYPLA2P1, MAGIX, ARHGAP22, ESYT3, OTOA, LRCH2, LOC441666, ADAMTS16, PADI4, CCNB1, KIF1C, KLF16, FAM218A, LOC642355, ERAP1, FCHO1, MYBPHL, HLA-DPA1, HYAL3, ISM1, DEDD2,
MAPK8IP3, MAP4K2, C6orf52, DYRK2, ILF2, FANCE, PITPNA, DECR2, ACP1, CDKAL1, CNPY1, MEIG1, ACRBP, CEACAM1, PES1, GASK1A, ADM2, CNTNAP3, ETV2, ATP6V1B1, IFI27, METTL5, CEMIP, ATRNL1, C1orf146,
LZTFL1, BTBD18, DENND6A, KIRREL1, GNA14, PELO, HIRIP3, AHCYL1, NEK9, ATOH8, CALCOCO1, OAS2, HERC4, DVL2, CTSZ, OTC, PARP8, OSR2, COA1, HSF4, PILRA, APLP1, BTK, MUTYH, PICK1,
LIPJ, PIMREG, LILRA5, GABRD, HLA-DRB5, APOOL, FREM2, GPAM, ATG14, MAK16, POFUT4, PCED1A, PNMA8A, CHMP4C, CBX2, C5orf34, ANKAR, LMOD3, GALNT15, FUT9, FTL, TMT1A, A2ML1, PDGFA, HLA-DQB2,
KLHDC8A, NSUN5, CADPS2, PCK1, ID1, PDE3A, G3BP1, MED22, NMS, PCYT2, MEIOB, CSRNP1, NRIP3, LYRM9, LEMD2, NLGN3, MAP3K13, PMPCB, LOC645752, MDM2, D2HGDH, LIPF, LOC138971, MYO1G, LINC01545,
LARS2, LUZP1, LINC01144, KANSL1L, GNL2, LDLRAD1, MEI1, GNL1, PNPLA1, BPTF, DNAH9, EVL, PLEKHH1, NOS1, ALK, CPNE6, FAM217A, HGD, DLX4, MSX2, MZF1, PARVG, ASB11, FAM78B, CFAP58,
GRB14, GLB1L2, PRMT2, HLA-J, EEF1A1P9, NCCRP1, NPTX1, KIFC3, NOP14, RFLNB, FES, ACOT13, CHMP1A, LPCAT4, MZT2B, ACTRT1, GNLY, MTRFR, NOD1, H2BC12L, IL15RA, LOC648999, GIT2, ELAVL2, LOC645263,
PDCD11, DENND2A, MOB4, FRMD3, ABL2, FARP1, PIGV, GPSM2, PGD, CEP112, MAP6, CAVIN4, NTRK3, EPB41L2, CPLX1, NOP2, ARHGEF17, HOMER3, IMPACT, HINFP, ARF1P1, OPALIN, PPP1R26, MLH1, GPR108,
GATA3, DBN1, CTF1, MBD3L5, CCDC122, DCUN1D2, FNDC11, GRK4, PARPBP, DCTN3, CEP170B, ADNP2, IARS1, PHLDB3, NPIPA3, NTHL1, IGHM, DCBLD2, PHOX2A, PPP3R2, MIA2, EXOSC2, ARAP3, LOC400927, HPS4,
FGF13, DNAJC21, CD72, CITED2, AP4M1, CA1, PDE6H, GPD1L, NWD2, CNGA4, MON1B, KCTD19, OSGEPL1, C2orf66, ARMC3, HES7, POU2AF1, GLI2, CEP170P1, CEP89, C1orf185, ARHGAP25, GPALPP1, GLIS1, DIS3,
INTS7, ARHGDIG, LOC400958, DDX59, LRRC19, GPLD1, NPHP3, TRIR, BOD1, DACT2, ESR1, NYAP2, GNL3, HDAC8, HIVEP2, AFF2, MAGEA9, EPHB6, FAF1, NSMCE2, ARHGAP10, CCDC39, HNRNPA1P12, GALM, AAGAB,
ATP8B2, NR1H3, NDRG3, FAM53A, DOK6, PBK, PML, FAM201A, ANTXRL, CHTF8, COPS5, GTSF1, MBOAT4, NAV1, HSPA1A, IDE, PCP2, LHX3, HOXD9, H2AC14, KRCC1, IKZF3, PHF21B, DNM2, CISH,
GSTT2, GTF2IRD1, COMMD1, TMEM268, MEX3B, COQ8B, BTF3P16, P3H4, ABRAXAS1, BLOC1S3, ETF1, LOC150776, CDC7, EXTL3, GSTCD, B3GAT2, LOC340268, GPAT4, CYP51A1, LAMA3, FBRS, INO80, NDST3, CENPU, LCN10,
DAZ1, ANP32A, LINC00607, C9orf163, MRPL27, FAM168A, ATP10A, LIMCH1, MOSPD3, DYM, PFKFB2, PKIB, CHD5, ERCC6L2-AS1, PLCG1, ERVK-6, INKA2, GTPBP3, KDM4E, GPR151, PGPEP1, HR, DNAH14, IFT27, PPL,
KLF2, ATIC, HIPK1, ABHD5, CDT1, HOATZ, MAP3K15, LOC647481, CFAP68, PACSIN1, PPP1R7, ASXL3, MYH8, EPOP, CTDNEP1, CBS, MED10, DAAM1, NBEA, CTR9, JPH2, LRP10, COX20, MICALL2, ADARB2-AS1,
FSCN2, ABCA13, ECM2, LINC00304, C22orf46P, NMRK2, APEH, LRRN3, APMAP, HHIPL2, EPC1, ALKBH1, NDUFS4, EPS8L1, EFCAB5, CLMB, CA7, BAHCC1, C4orf46, CFAP43, AKAP10, PCYT1A, H3P44, CALHM4, MAX,
AFF1, IFNGR2, HNRNPR, LOC649133, GOT1, FGD6, HNF1B, EIF3E, PLCB2, MLLT10, BATF2, CHAC1, CDK11A, PORCN, CCNB2, CACYBP, KLHL34, LRRC8D, ALDH8A1, LRRN4, DDX11, PERM1, ALOX15, CDIP1, KIF5C,
MYCBP2, NKIRAS2, LHFPL1, NAA35, NPCDR1, MYPN, LMOD2, ASCC2, CORO7, AGAP1, PHPT1, CBX7, ANKRD28, GXYLT1P2, PARP16, GRPEL1, KRABD4, LOC642381, ISCA1P1, NLRP2, PDE7A, ALG11, CYTH4, MORF4, GCN1,
CFAP263, POLR2D, CDH17, POU4F2, CNDP2, NUAK2, GP1BA, C10orf143, IL9RP2, MORC4, LYSMD3, NDFIP1, CPOX, NAA38, NAV2, MAMLD1, LOC645877, AASS, PLCH2, CYP4F2, PIP5KL1, CTNNBIP1, CACTIN, EML3, CRMP1,
HNRNPD, ABCA6, PEMT, PPIC, CALML4, LINC02872, MAP2K4, KHDC4, NEK4, OLFML3, NPTN, CMAHP, FOXD4L6, LILRA4, DUSP5P1, MOB3C, GNL3L, NUDT16L2P, DSG3, ADHFE1, AURKA, PPIL1, NHERF4, MIR663AHG, HYI,
HLA-DPB1, MVP, H2BC12, CENPL, FOXF2, CPVL, MAN2B1, C17orf107, JPH1, COPG2, CRTAC1, KLK9, BCL7A, LOC646012, CLIC3, HOXB5, ADTRP, DOCK10, ERICH2, PHF19, MAN2A1, GOLM2, FAT3, PGGT1BP1, IMMP1L,
MRFAP1, GRAMD2A, LOC644727, FMO4, CRYBG3, PLXNB2, CARNMT1, PRELP, PPP1R15A, LIN7A, DPPA4, IL2RB, CDC26, GOLGA2, METTL24, CFAP95, PDXDC2P-NPIPB14P, CAMK2D, IFIT2, FKBP7, BIN3, KIF16B, BIRC8, LOC645397, IBA57,
PPME1, HAUS6P1, CAPZA3, CDH10, DGKA, EEF1B2P3, SMIM45, FAM225B, CCDC3, C2orf15, IPO7, NUDT22, COX5B, CCDC90B, GGA1, ITPKC, DENND4C, LCA5L, AGT, CDCA5, OSTM1, CEACAM7, NBEAL2, CFAP99, FMNL1,
KCTD3, PPP1R12B, IQCF1, LIX1, DHPS, CPE, LYPLA2, RETREG3, GOLGA2P9, KCMF1, GSTT1, DHX32, MARCHF4, APH1A, PDSS1, LRG1, FOXK1, LHFPL3-AS1, NDUFB3, ACTA2, MAGEA4, ACTL10, MRPL57, NEUROD6, NCAPD3,
NOPCHAP1, DDIT3, MRPS16, BBC3, MRPL17, DEPP1, GGPS1, CIMIP5, CANX, GAN, GRHL1, LAT2, FAM50B, C7orf57, CATSPER2, ALDH9A1, OR52B6, NOP53, AGAP6, H2BC18, ACBD6, NUP133, TMEM51-AS2, CHD1L, GKAP1,
PIP4K2A, GPX5, HNRNPL, C1orf141, CYP17A1, NDST1, BCLAF1, C11orf87, LOC285423, ETAA1, MAIP1, PHTF1, IZUMO1R, ERAL1, MKNK2, CST9, IFI35, GGT2P, FLVCR2, MAPRE3, OAS3, LTN1, MTARC2, DDRGK1, NAT2,
ELP4, APOBEC3G, HHEX, LYRM2, DNM3, PNPLA5, CORT, MIF, DPY19L2P4, IFIT1B, HUS1B, G0S2, KIF25, PDZD2, FAM184A, TSPOAP1, JOSD2, METTL4, COMMD9, FAM133A, ATF3, C14orf180, MAGEE1, NIPSNAP3B, MYG1,
EFCAB14, BTBD16, CGGBP1, ELK3, GNG12, CCDC159, ILDR2, L3MBTL4, BCAT2, MYL2, CHST4, LRRC20, NYAP1, CDH9, ERBIN, AKIP1, GSE1, LSM12P1, NUDC, CASQ2, AKAP8P1, CLASP2, KCNT2, EBP, ZC3H11D,
DDX28, DMBX1, MYRFL, GPR162, HP, KTI12, LRRC61, MFSD2B, NEDD9, PDCD5, KLHL15, LY9, FBXW9, CKMT1A, ISOC2, NEFM, PREX1, FAM50A, COPS6, DNAJB12, IRAK1BP1, LOC645852, FBLN1, COPZ1, RUSF1,
AARD, KRT7, FGD5, FAM151A, NUDT10, CRTAP, INCENP, FRK, KIF2C, HFE, C10orf67, FABP7, PLBD2, MAF, FAM9A, CDC14A, MOCS3, DNAH2, PLAC9, MACF1, PITPNM3, NBAS, IVL, HOXC6, CARMIL1,
BRCA1, AFTPH, FANCI, LINC01620, NRARP, PDP2, CPN1, EIF3L, BRPF3, PREB, ARHGEF6, CLK3, COG6, NFATC3, ACTR1A, DQX1, NDUFS3, CMTR2, HOXB4, PPP1R9B, FUNDC2, ABCB6, NECAP2, BTG4, NGDN,
NUCLEOLIN, GYPA, GPAA1, HLA-F, PCDHGA2, CCDC86, COX10, CSNK2A3, ELP2, GCNT4, C7orf25, KLF9, FBXO38, CTNNA2, DDX1, MBIP, ARMH1, CCDC88C, NHLH1, EIF3F, NFE2, DYDC2, PCLO, FGFRL1, PGAP1,
IQSEC1, C8orf58, NSFL1C, PKD2L2, ERO1A, FAM199X, GLYATL1P4, NCEH1, DIDO1, LOC400768, ART3, NCF1, NAB1, INSYN2A, PIK3R3, CHL1, TRMO, FRMD4A, POLE2, PRDM14, EPHX2, AAMDC, FBXW8, NDUFA5, FLJ32790,
DPF1, C1D, ESRP1, POLR1D, JDP2, INPP5E, C14orf119, CSNK1D, COA7, FCGR3B, ETS1, NR6A1, HOXC11, ONECUT3, CLPSL2, GEMIN5, KLC4, NUTM2E, ANKRD40, MTHFD2, BIRC2, HPR, LUC7L2, CASTOR3P, KRT8P47,
CCPG1, PITX1, DHX36, CCDC191, MYRIP, HNRNPA1P32, MALSU1, MOGS, ARHGEF19, ARCN1, H1-6, AMD1, MIOX, BPNT1, CDH12, ING5, CTTNBP2, LMNTD1, FAM20B, EIF5, CYTIP, MAP2K3, NME9, MRPL13, GAD1,
COX7B2, MSRB3, JADE1, PEG3, ABCF1, CALCRL, P3H3, GBGT1, NLRP14, INTS5, CASQ1, DOP1A, MRPS23, MSL1, HLA-DMB, LOC388210, C15orf32, FOXN3-AS1, APAF1, CD86, KIR2DL1, PLEKHH3, H2AC12, GLYCTK, ING2,
EPX, CEP135, XTBD1, LOC727799, LOC285095, LARP4B, PDXK, DDX18, GK3, CTAGE3P, C5orf58, HAND2-AS1, PEX2, HIPK3, JMJD1C-AS1, OTOL1, NDUFA2, BABAM2, AHR, HPGD, MYL6B, NIT1, RAMAC, BNC2, DCK,
C1S, POLR2M, ENO1, PIGK, CYP4F8, H2AZ1, EPM2AIP1, MAP2K5, KRT78, CLDN24, MCF2L, ABCA10, CD276, HMGN1P38, ADGRV1, APBB2, LMO7, OTOG, ADGRE4P, NCOA5, LFNG, PDCD1LG2, CAT, FAM153A, HAGHL,
PMS2P2, OPLAH, NT5C1B-RDH14, CCDC38, PEX19, COG8, POLR3E, GNAQ, DZIP1, PRXL2A, PPP1R1C, AZIN1, PRELID1, CENPQ, ACTR10, LYPLA1, ELK4, ERICH6, PILRB, CUTC, HAO2, SHTN1, CLIC4P1, FANCD2, PPARGC1B,
ATG2A, FAM180A, CELA3B, FLOT1, ARMCX5, LOC284395, PIGB, CEACAM20, PCDHGB1, NTNG1, MBNL3, NKAIN3, PKMYT1, PLEKHG3, POU2AF3, PARP14, PNP, LOC643072, PDSS2, GDNF, HCK, CERCAM, APOM, AMN, CSNK1G3,
COX6B2, KIF3A, INTS2, LOC401957, CSNK2B, HSD11B2, OMP, EMD, LPXN, H2AB1, PPA1, CUL7, HDHD5, LRRC37A2, HNRNPA1L3, KTN1, CLK4, MAP1LC3B2, LONRF3, GTF2E2, CHD4, LOC646730, KIAA0930, MRPL40, PDZD11,
PFN3, MAGEH1, FOXJ1, ATP5PD, NACA4P, C9orf78, NARF, CHST2, LOC646197, AP2A1, PGP, ATP5MC3, CPNE4, FYB1, FAM184B, INHBE, AHSG, NOL7, POU2AF2, GRAP2, CHMP4B, GFM2, LOC646927, CHD3, HSPE1,
CFAP61, FA2H, GALNT8, LIPA, OVGP1, ANKUB1, CASP2, NPLOC4, DBR1, C1orf167, ATAD1, MAPKAP1, HSP90AB2P, PCMTD1, CDK1, DDX24, MTIF2, HSFY2, HGF, PODXL2, PPP1R14B, ABTB3, CCDC138, MTIF3, EIF2B1

Link: http://locate.imb.uq.edu.au/searchpages/HumanGO:0044424.shtml
